# abnormal spatial orientation of the cardiac segments

Organism: Homo sapiens
Source: Harmonizome dataset HPO Gene-Disease Associations
Set type: phenotype
Association: gene-phenotype associations by mapping disease genes to disease phenotypes
Measurement: association by data aggregation

Genes (67):
- TMEM216 (transmembrane protein 216)
- PIEZO2 (piezo type mechanosensitive ion channel component 2)
- DNAAF4 (dynein axonemal assembly factor 4)
- ZIC3 (Zic family zinc finger 3)
- RPGRIP1 (RPGR interacting protein 1)
- ARL2BP (ARF like GTPase 2 binding protein)
- WT1 (WT1 transcription factor)
- CEP290 (centrosomal protein 290)
- DNAAF11 (dynein axonemal assembly factor 11)
- RPGRIP1L (RPGRIP1 like)
- SLC19A2 (solute carrier family 19 member 2)
- DNAL1 (dynein axonemal light chain 1)
- NODAL (nodal growth differentiation factor)
- HES7 (hes family bHLH transcription factor 7)
- TMEM237 (transmembrane protein 237)
- CFAP53 (cilia and flagella associated protein 53)
- OTX2 (orthodenticle homeobox 2)
- MEGF8 (multiple EGF like domains 8)
- DNAI1 (dynein axonemal intermediate chain 1)
- CFC1 (cryptic, EGF-CFC family member 1)
- DNAAF5 (dynein axonemal assembly factor 5)
- ODAD2 (outer dynein arm docking complex subunit 2)
- DNAI2 (dynein axonemal intermediate chain 2)
- LETM1 (leucine zipper and EF-hand containing transmembrane protein 1)
- ANKS6 (ankyrin repeat and sterile alpha motif domain containing 6)
- DNAAF2 (dynein axonemal assembly factor 2)
- EVC2 (EvC ciliary complex subunit 2)
- UBR1 (ubiquitin protein ligase E3 component n-recognin 1)
- ARL13B (ARF like GTPase 13B)
- TCTN1 (tectonic family member 1)
- AHI1 (Abelson helper integration site 1)
- PQBP1 (polyglutamine binding protein 1)
- LMNA (lamin A/C)
- CCDC40 (coiled-coil domain 40 molecular ruler complex subunit)
- CC2D2A (coiled-coil and C2 domain containing 2A)
- EVC (EvC ciliary complex subunit 1)
- CEP41 (centrosomal protein 41)
- ZMYND10 (zinc finger MYND-type containing 10)
- CCDC39 (coiled-coil domain 39 molecular ruler complex subunit)
- ACTG2 (actin gamma 2, smooth muscle)
- ODAD1 (outer dynein arm docking complex subunit 1)
- NELFA (negative elongation factor complex member A)
- INVS (inversin)
- TCTN2 (tectonic family member 2)
- CSPP1 (centrosome and spindle pole associated protein 1)
- DNAAF1 (dynein axonemal assembly factor 1)
- DNAAF19 (dynein axonemal assembly factor 19)
- INPP5E (inositol polyphosphate-5-phosphatase E)
- NEK8 (NIMA related kinase 8)
- CFAP298 (cilia and flagella associated protein 298)
- TMEM231 (transmembrane protein 231)
- B9D2 (B9 domain containing 2)
- PRRX1 (paired related homeobox 1)
- NSD2 (nuclear receptor binding SET domain protein 2)
- DNAAF3 (dynein axonemal assembly factor 3)
- TMEM67 (transmembrane protein 67)
- SPAG1 (sperm associated antigen 1)
- WDPCP (WD repeat containing planar cell polarity effector)
- ZNF423 (zinc finger protein 423)
- CPLANE1 (ciliogenesis and planar polarity effector complex subunit 1)
- B9D1 (B9 domain containing 1)
- DNAH5 (dynein axonemal heavy chain 5)
- COL18A1 (collagen type XVIII alpha 1 chain)
- ZMPSTE24 (zinc metallopeptidase STE24)
- DNAH11 (dynein axonemal heavy chain 11)
- GDF1 (growth differentiation factor 1)
- MKS1 (MKS transition zone complex subunit 1)

Link: http://compbio.charite.de/hpoweb/showterm?id=HP:0011534
